pectoral fin morphogenesis (GO:0035138)
Danio rerio, FishEnrichr library GO Biological Process GeneRIF Predicted zscore

Set type: genes predicted for the term from their co-expression with genes already linked to it

Genes (88):
ackr3b ajuba amotl2a apela arf1 atp1a1a.2 barx1 bmp2a bmp2b bmp4 boc brd2a ccnd1 clcn2c col2a1b col4a5 dcaf7 ddx39ab dkc1 dlx1a dlx3b dlx5a dpy30 dvl2 efnb2b
eif4ebp3l elavl1a etv4 fbl fgf3 fgf8a fgfr1a foxc1b foxi3a fzd2 gata3 gbx1 gcm2 gpc4 gsc hdac1 hes6 id1 itga5 jam3b kri1 ldb3a leo1 lft2 net1
nkx3-2 nog1 nxt2 pax9 pcdh18b pcna prickle1b prp rac1a ror2 ryk sae1 sfrp1a slc43a1a smad1 smarca4a smo snai1a snu13b snw1 sox11a sox19a sox32 sp5l ssrp1a
stm tbx16 tbxta tcf3a vgll4l vox vrtn wls wnt11 wnt5b yap1 ybx1 znf703
